Organism: Homo sapiens
Source: Gene Ontology annotations
Aspect: cellular component
Evidence codes: IBA biological aspect of ancestor; IEA electronic annotation; IPI physical interaction

Genes annotated directly (3):
- SCAP (SREBF chaperone): part of, IPI PMID:12242332; IPI PMID:32432943; IBA
- SREBF1 (sterol regulatory element binding transcription factor 1): part of, IPI PMID:32432943; IEA
- SREBF2 (sterol regulatory element binding transcription factor 2): part of, IPI PMID:12242332; IEA

GO term: SREBP-SCAP complex
A protein complex formed by the association of sterol regulatory element binding protein (SREBP) and SREBP-cleavage-activating protein (SCAP) in the ER membrane; in the absence of sterols, the SREBP-SCAP complex is packaged into COPII vesicles and travels to the Golgi apparatus to be processed.
Identifier: GO:0032936
Synonyms: Sre1-Scp1 complex
Parent terms: is a membrane protein complex
